sigma factor activity
Arabidopsis thaliana, Gene Ontology annotations

Sigma factors act as the promoter specificity subunit of eubacterial and plant plastid multisubunit RNA polymerases, whose core subunit composition is often described as alpha(2)-beta-beta-prime. Although sigma does not bind DNA on its own, when combined with the core to form the holoenzyme, the sigma factor binds specifically to promoter elements. The sigma subunit is released once elongation begins.

Identifier: GO:0016987
Synonyms: core DNA-dependent RNA polymerase binding promoter specificity activity; DNA-dependent RNA polymerase promoter selection factor; sigma transcription factor
Parent terms: is a DNA-binding transcription factor activity
Aspect: molecular function
Evidence codes: IBA biological aspect of ancestor; IDA direct assay; IEA electronic annotation; IMP mutant phenotype; ISS sequence or structural similarity

Genes annotated directly (7):
- AT3G02420 (dihydroflavonol 4-reductase/flavanone protein): enables, IBA
- SIG2 (RNApolymerase sigma subunit 2): enables, IMP PMID:12602869; IBA; IEA; ISS PMID:9280303
- SIG4 (sigma factor 4): enables, IMP PMID:16243785; IBA; IEA; ISS PMID:10984613
- SIGA (sigma factor A): enables, IMP PMID:12602869; IBA; IEA; ISS PMID:9280303
- SIGC (RNApolymerase sigma-subunit C): enables, IMP PMID:12602869; IBA; IEA; ISS PMID:9280303
- SIGE (sigma factor E): enables, IMP PMID:14976253; IBA; IEA; ISS PMID:10984613
- SIGF (RNApolymerase sigma-subunit F): enables, IDA PMID:20088902; IMP PMID:20626654; IBA; IEA; 1 more
